Noonan-like/multiple giant cell lesion syndrome
Homo sapiens, Enrichr library Rare Diseases AutoRIF ARCHS4 Predictions

Set type: genes associated with a disease
Resource: https://amp.pharm.mssm.edu/geneshot/

Genes (200):
MINK1, RAD23B, ACTN4, ATRN, TCF20, TLN1, EP400, NUFIP2, GBF1, PLCG1, NEURL4, APP, KDM3B, AP2B1, TAF15, TBC1D2B, RALGDS, ATN1, HNRNPUL1, NUMA1, POM121, CLUH, GNB1, RNF169, SCAF1,
STRN, FBXL19, BAG6, FAM168A, PLXNB2, DDX17, PBX2, DYNC1H1, LAMP1, UBR4, FBRS, MOGS, PPP6R1, GTF3C1, ESYT2, UPF1, CHD4, HIRA, ZDHHC5, ELF4, ATXN2L, RP11-958N24.1, KHSRP, CTNND1, ZNF592,
SMG5, NACC1, TRIM25, MPRIP, VPS13D, ANKRD52, FLNA, ABCC1, SPTAN1, ANAPC2, PPP3R1, PRR12, KHNYN, MYO9B, INF2, CPSF7, TMEM63B, DIAPH1, ATP13A3, CDC42BPB, ZFP91, GPR107, SEC61A1, SP1, CLIP2,
AFF4, AKT1, MED13L, SUPT6H, INTS1, DDX42, LDB1, EIF4G1, TRIP12, PHRF1, KDM2A, RAB35, NCOR2, PLEKHM2, MACF1, INPPL1, HTT, ATXN1L, SRCAP, VAV2, USP12, EEF2, DVL3, TGOLN2, TRIO,
ARF3, MAPKAPK2, RAI1, LASP1, SKI, FOSL2, BAZ2A, CMTR1, ARHGEF11, TJP2, CHD3, ARFGEF2, ZMIZ1, ZNF664, IPO7, TAOK2, AP3D1, SPTBN1, IGF2R, SMG1, SRRM2, RAPGEF1, ISY1-RAB43, FAM168B, FUBP3,
SLC7A1, ZSWIM8, KDM5C, HECTD4, CABIN1, PURB, GLYR1, ARHGEF2, DENND5A, NDST1, DNAJC5, STRN4, HDLBP, ZC3H7B, TBC1D9B, SEC16A, LENG8, SREBF2, HNRNPUL2, DNM2, MLLT6, PFKFB3, FAM120A, MAP4K4, SBNO2,
TTYH3, PRRC2A, PPP1R9B, DOT1L, KLF13, TRRAP, U2AF2, PANK3, TRAPPC10, UGGT1, PRRC2B, SEPTIN9, PKD1P1, MCM3AP, TNRC18, NFE2L1, CNOT1, RALGAPB, UBTF, MTCL2, ZMIZ2, SBF1, ARHGAP35, HNRNPL, RPTOR,
NOP9, TM9SF3, NOTCH2, WNK1, PRPF8, HUWE1, ATXN7L3, CCAR2, PIEZO1, SF1, GANAB, GAK, BLTP2, UBP1, GCN1, PICALM, ASXL1, PCNX3, POLR2A, TNIP1, CHMP4B, B4GALT5, CIC, ACIN1, MYH9
